Disease: Progressive Familial Intrahepatic Cholestasis 7
Species: Homo sapiens
Database: Rat Genome Database disease ontology annotations
Description: An autosomal recessive liver disorder characterized by infantile-onset jaundice and itching associated with cholestasis, elevated alanine aminotransferase (ALT) and aspartate aminotransferase (AST), and normal gamma glutamyltransferase (GGT). Caused by homozygous or compound heterozygous mutation in the USP53 gene on chromosome 4q26.
Identifier: DOID:9002460
Synonyms: CHOLESTASIS, PROGRESSIVE FAMILIAL INTRAHEPATIC, 7, WITH OR WITHOUT HEARING LOSS; PFIC7; progressive intrahepatic cholestasis 7 with or without hearing loss; USP53-RELATED CONDITION
Parent terms: is a progressive familial intrahepatic cholestasis
Evidence codes: IAGP association of genotype and phenotype

Genes annotated directly (1):
- USP53 (ubiquitin specific peptidase 53): IAGP from ClinVar; IAGP from OMIM; IAGP from ClinVar PMID:25741868; 2 more
